Organism: Homo sapiens
Source: miEAA, miRPathDB GO Biological process mature

microRNAs (1):
hsa-miR-124-3p

microRNA set: cleavage furrow formation
